Organism: Caenorhabditis elegans
Source: Gene Ontology annotations
Aspect: molecular function
Evidence codes: IBA biological aspect of ancestor; IEA electronic annotation

Genes annotated directly (1):
- let-630: enables, IEA; IBA

Genes annotated directly: enables, IBA (4):
- eif-1 (SUI1 domain-containing protein)
- abce-1 (ABC transporter, class E)
- Y47D3A.21 (Density-regulated protein homolog)
- eral-1 (GTPase Era, mitochondrial)

GO term: ribosomal small subunit binding
Binding to a small ribosomal subunit.
Identifier: GO:0043024
Parent terms: is a ribosome binding
